multiple endocrine neoplasia type 2A
Xenopus tropicalis, Alliance of Genome Resources disease annotations

A multiple endocrine neoplasia characterized by medullary carcinoma of the thyroid, pheochromocytoma, hyperparathyroidism, and occasionally cutaneous lichen amyloidosis.

Identifier: DOID:0050430
Synonyms: FMTC AND UNCLASSIFIED; MEA 2A; MEA IIa; MEN 2a; MEN2a; MEN 2A syndrome
Parent terms: is a autosomal dominant disease; is a multiple endocrine neoplasia
Child terms with annotated genes: familial medullary thyroid carcinoma (2)
Evidence codes: IEA electronic annotation

Associated genes (1):
- ret (ret proto-oncogene): implicated via orthology, IEA based on RET (Hsa), Ret (Dme)

Further genes annotated to more specific terms (1):
- prlr (prolactin receptor)
